Organism: Homo sapiens
Source: Enrichr
Each entry lists genes read from a pathway figure of a published paper.

PMC5682975 F5: MYD88, IL6, IRF5, TRAF6, IRAK4, TNF
PMC4197207 F3: TLR2, MYD88, TLR6, TLR5, TLR4, TLR3
PMC419721 F7: EPO, GSK3B, GSK3A, BRAF, EPOR
PMC4197719 F1: GSK3B, SHH, SMO, GLI2, GLI1, GLI3
PMC4197746 F2: CAD, MLST8, ULK1, IGF2, RICTOR, PDK1, MTOR, ATG14
PMC4197858 F3: AR, UBIAD1, G6PD, G6PDX, MTHFR, MET, HMGCR, DHFR
PMC4197875 F3: LATS2, LATS1, TAFAZZIN, MST1, NF2
PMC4198363 F5: BECN1, PTP4A3, PIK3C3, SQSTM1, MTOR, ATG5
PMC4911704 F1: TBC1D7, TSC2, ULK1, TSC1, ATG13, SGK1
PMC3492958 F1: PC, MAG, PPARA, IRS1, PLIN1, PCX, PDPK1, LPA
PMC4199871 F2: APC, WIF1, LRP6, LRP5, SOST, DKK1
PMC4199881 F1: CASP8, CDH1, GKN1, CASP3, DNMT1, EZH2
PMC4200801 F3: CD86, CD40, IL10, IL6, CD80, GATA3, MTOR, RELB
PMC4201175 F1: BAP1, NF2, TP53, PTEN, MDM2
PMC4202122 F2: MUC1, RAB31, NUP62, GRB2, EGFR
PMC4202123 F1: SRF, PTEN, GRB2, ELK1, MTOR, EGFR
PMC4529918 F1: MYC, ERF, PTEN, MET, BRAF, KRAS, MTOR, EGFR
PMC4202134 F7: BAD, FAS, BAX, PTEN, FADD, BID, MDM2
PMC4258442 F3: UNK, XIAP, FAS, BAX, FADD, BID
PMC4202189 F5: SKI, BMPR2, SMAD5, ZFYVE16, SMAD4, UBE2D3, SMAD1
PMC5760291 F10: AIM2, ARG1, IRF3, CGAS, CASP1, NOS2
PMC4203564 F1: RPS6KB1, DAPK1, E2F1, EIF4EBP1, MYC, CIP2A
PMC4839461 SF1: PNP, TK1, DCK, PNP2, TK2, ADA
PMC7606547 F4: DES, FES, ECD, PIR, INA, ADA
PMC4206998 F2: CCND2, CCND1, FSHR, PTEN, IGF1, IGF1R, VEGFA
PMC4207242 F1: TGFB1, EGF, SHH, SMO, BCL2, KRAS, GLI1, EGFR
PMC4207610 F7: SOX2, CDX2, GATA6, NANOG, FGF4
PMC4207979 F1: MTHFD2, SHMT2, MTHFR, GNMT, TYMS, DHFR
PMC4208300 F3: MYD88, CRTC3, IRAK2, TRAF6, TAB3, IRAK4, TNF, TAB2
PMC4209037 F3: FUCA1, DAZAP2, ECSIT, SMURF2, EEF1G, PPL, SKIL
PMC4209417 F2: PCNA, IRS1, IRS2, BAD, PTEN, GRB2, ELK1, MTOR
PMC4209605 F1: SMAD3, SMAD2, SMAD4, MYC, PTEN
PMC4211376 F7: DAPK2, DIABLO, APAF1, XIAP, BAX, FADD, BID
PMC3681501 F5: CCND2, HMGA2, IGF2BP2, IGF2, IGF1R
PMC4211625 F1: EGF, CNTF, STAT1, STAT3, MYC, GAB1, LIF, GRB2
PMC4212018 F1: NRAS, PDGFRB, ERBB2, ERBB3, MITF, BRAF, GRB2, EGFR
PMC7280434 F1: SHH, SMO, CDH1, MET, GLI1
PMC7778818 F5: TGFB1, SMAD3, SMAD2, GLI2, RUNX2
PMC4213195 F5: CSNK1A1, SHH, SMO, CTNNB1, GLI2
PMC4213374 F1: CD86, TF, TRF, CD80, CD28, IL2

Collection: PFOCR Pathways 2023
